r2 part of basomedial reticular formation
Mus musculus (genes given as human orthologs), Harmonizome dataset Allen Brain Atlas Adult Mouse Brain Tissue Gene Expression Profiles

Set type: tissue
Association: gene-tissue associations by differential expression of gene across tissues
Measurement: gene expression by in situ hybridization

High expression (294):
OR2T8, AMBN, TESPA1, NECAP1, PDGFRL, TRIM59, NR1H4, BCKDHB, AP3S2, ST3GAL3, TXNL4A, PPM1A, PCMTD1, ROPN1L, AP2M1, SACK1D, SEC24A, KLHDC8A, EEF1D, FAM124B, VPS52, RAB30, GLRB, RAB5A, GNAT2,
CISH, ORAI1, MNS1, ZSCAN10, NYX, UBL3, NANOG, DNLZ, NSUN6, TSSK4, CA13, ITSN1, RAF1, PEPD, PGGHG, HR, HCAR2, FGD5, CDH23, PBDC1, RASSF1, CA3, ZNF202, GLS, CORIN,
TFF3, TWIST2, RLN3, ANKS3, PGM3, COPG1, SEMA4C, IQCJ, STAT6, AKAP8, ANKRD24, CSTB, EIF2B3, PFKFB2, CHCHD5, NME5, MMACHC, PPP4R1, FAN1, DNAJC1, SLC39A7, GUCY2F, TMEM106B, SNRPD2, HAPLN2,
OR1L8, OSBPL5, UBE2J1, SLC17A8, TPH2, GPHN, ERMP1, PTPN7, ITGB5, NSUN4, FAM8A1, MRPL35, SLC7A13, FGFR4, MKKS, USP39, BAP1, TAS2R7, CCDC124, SYNJ1, DTNB, LTN1, TLL1, FBP2, LOC730159,
COPA, POU2AF3, WDFY3, ELMO1, KDM2B, C1QB, RNF152, YARS1, ODF4, NUDT21, OR56A3, NDUFB9, IL1RAPL2, NUDT22, SPAST, VSNL1, USP48, OR4Q3, ALOX5, YWHAE, PCDHB16, ACRBP, AMD1, SLC29A2, DNAJC5G,
SOX5, FAM78B, RAB11A, DDIAS, G6PC3, RELA, VSX2, MAPK13, DDX47, OR13C8, DENND5A, EMD, YTHDC2, SDAD1, ALLC, KRT16, COG5, NAP1L4, SPTLC3, CBFA2T2, TUBGCP3, MED19, A1BG, B3GAT3, AMTN,
SRGAP3, KRT84, NDOR1, PLIN1, GP1BB, FCF1, DNA2, SRFBP1, YES1, TMEM127, CNR2, TNFSF13, SLC5A1, TMEM165, RAD9A, SLC22A3, RASSF4, ATAD3A, CHCHD1, MSTO1, OPTN, STK3, CHP1, TONSL, ANGPTL1,
DNAJC4, ZBTB2, WWP2, KLHDC3, RNF166, FGFR1, PLIN3, NAPB, GFRAL, ATP5PF, CHAF1B, POLR2M, HPS3, ATP6V1B2, PCSK4, ANXA4, GMPS, FAM47A, SLC6A4, CLEC4D, GPR37, ACSL5, SH2D7, COMTD1, MOBP,
ADIPOR2, STK39, THUMPD2, TBXAS1, FNDC8, DYNC1H1, KPNA1, SPTSSB, DBX1, CERS2, TBX21, MYRF, USF2, ERC1, ANKRD28, SIRT4, LCTL, ZSCAN29, JAM3, CLCA2, MCRIP1, RBM11, CSTF2, RPGRIP1L, RIPK1,
MTO1, CLCN5, SLC16A9, MAB21L1, SDCBP, WEE1, FBXO3, TNN, NOL7, RRAGB, NGF, BARD1, SPCS1, FGF19, ATM, GRHL2, ITPK1, CD1D, PPCS, SYT9, SLC7A5, MCCC1, TEX36, SCRIB, CRAT,
CACNG1, ESYT1, CYP11A1, RBSN, REG3A, NSRP1, MGAT3, PLEKHH1, ZNF559-ZNF177, AP3B1, SMTNL2, MED21, PLOD2, MINPP1, FUT4, APBA1, PTGER1, CAPZA1, PIK3R4, CAMSAP3, PLEKHG3, FAM163A, GJD3, LPAR1, SEMA3E,
ZRANB1, NRIP2, OTP, UGGT1, ATG9B, MAPK8IP1, SNX5, INSL6, PEX5, RAVER1, CREBZF, ASPA, COQ7, LTAP1, LYNX1, SOX10, SLC25A17, KCNJ16, EMC6

Low expression (237):
SLC16A7, ADAM21, GDPGP1, TTC13, PCGF5, OR52J3, KCNK5, MYBPC1, SEPTIN12, TMEM202, KCNK4, TRIM45, DNAAF19, CFAP96, EQTN, COX7A1, CNKSR1, CCDC57, PRELID2, MMP10, DYTN, MNMIP1, SKA1, CCDC122, IGFN1,
TTC16, ANG, GMEB2, PCDH8, SPMIP8, TTC28, GFER, SLC46A1, HPD, ICAM5, GPR156, MTX1, TDRD6, VEGFC, PDE8B, DHRS7B, WNT10A, TAS2R10, DNAH5, SHROOM4, RAB3D, PTER, DBX2, CEP57, RYBP,
FIGLA, IL5, C1orf53, GPR63, ARL13B, LYG2, TSLIG2, ORAI3, SRA1, OR6F1, SLCO4C1, ZC3H3, SPIN4, LPAR4, DSCC1, FBXO6, DAZ2, MCOLN2, CACNA1S, RCCD1, ALPK1, LSM1, PEX11G, LTBR, POU4F2,
GLIPR2, KLK10, FSTL4, MTARC2, FAIM, TMEM42, CSAD, KCTD13, INSM1, PCDHA13, MYBPC3, ZCWPW1, ZPBP, RASAL3, LUM, PHF21A, APOA1, CRTC1, DDX54, CCDC154, SCUBE1, PNP, STKLD1, RBM44, MDFIC,
CALHM6, SMO, SLC16A8, NSMCE4A, LHX2, VSIG4, HOXB9, C19orf67, SLC4A5, STPG3, XPA, MMD, CCDC175, HNRNPA2B1, ACAP3, SLC12A9, IL5RA, TRAPPC6A, MTHFS, IL18RAP, SCUBE2, NDST3, FIRRM, XYLB, ACTRT2,
TFAP2B, TMEM63C, CA7, RMDN3, STAC, BSND, POLR1F, DRP2, OXNAD1, GLMN, CCDC182, CCDC28B, SORCS2, CPB1, MFAP5, SSU72, NR4A3, PDS5B, DOT1L, AMOTL2, CDH17, HFE, IL7, TMEM236, MSTN,
SLC41A1, TMEM215, RUMY1, CFAP90, BTBD9, CREB3L4, PPIL4, MAN2A2, KIRREL3, HBEGF, IL21R, TBC1D22B, ATP4B, KRT34, ARL13A, TNNI2, KLK12, LRRC8B, LCN10, POR, RRP9, TET3, DNMT3L, KIF6, QTRT2,
MCUB, OBP2B, TMOD4, ZNF616, PKD2, GLB1L2, CALB1, PRSS46P, CSE1L, PGK2, GEMIN8, RNASE11, LOC728763, DGKI, ADAMTS13, GRXCR1, TARDBP, CEP57L1, PPP1R3G, SH3TC2, GNRH1, PRPSAP1, OXT, PFKFB1, BMP2K,
OR5AR1, GBGT1, ATP6V0D2, MESP1, PMPCA, CBFB, CNBP, GPR33, LIMD2, CEL, GTF2A1, FEZF2, RAMP3, TAS2R31, COL7A1, FCGBP, RFT1, BCAR3, KLC3, SPATA25, KCNIP2, DRC5, ECD, PRR15L, GNL1,
HRH3, LMNB2, UHRF2, PXDN, SPHKAP, CXorf65, DSC3, GAL3ST2, CHIT1, ASRGL1, DHTKD1, XKR4
